Organism: Xenopus tropicalis
Source: Alliance of Genome Resources disease annotations
Evidence codes: IEA electronic annotation

Associated genes (1):
- pax6 (paired box 6): implicated via orthology, IEA based on PAX6 (Hsa)

Disease: coloboma of optic nerve
Identifier: DOID:11975
Synonyms: COLOBOMA OF OPTIC DISC; Congenital coloboma of the optic nerve; Morning glory syndrome; Optic nerve coloboma
Parent terms: is a coloboma; is a visual pathway disease
